microRNA set: histone H3-K9 demethylation
Species: Homo sapiens
Database: miEAA, miRPathDB GO Biological process mature

microRNAs (1):
hsa-miR-205-5p
